# FAR1-IT1

Organism: Homo sapiens
Source: Enrichr library lncHUB lncRNA Co-Expression
Set type: genes whose expression correlates most with the named gene across public RNA-seq samples
Resource: https://amp.pharm.mssm.edu/lnchub/

Genes (100):
- ADGRE2 (adhesion G protein-coupled receptor E2)
- AGO3 (argonaute RISC catalytic component 3)
- AGO4 (argonaute RISC component 4)
- ANKMY1 (ankyrin repeat and MYND domain containing 1)
- ANKRD36 (ankyrin repeat domain 36)
- ANKRD36B (ankyrin repeat domain 36B)
- ANKRD44 (ankyrin repeat domain 44)
- ANKRD61 (ankyrin repeat domain 61)
- APAF1 (apoptotic peptidase activating factor 1)
- ARL17A (ARF like GTPase 17A)
- ARL17B (ARF like GTPase 17B)
- ARRDC5 (arrestin domain containing 5)
- ASB14 (ankyrin repeat and SOCS box containing 14)
- ATXN3 (ataxin 3)
- ATXN7L1 (ataxin 7 like 1)
- BAZ2B (bromodomain adjacent to zinc finger domain 2B)
- BIN2 (bridging integrator 2)
- BTBD18 (BTB domain containing 18)
- C11orf65 (chromosome 11 open reading frame 65)
- CBL (Cbl proto-oncogene)
- CCDC200 (coiled-coil domain containing 200)
- CD300E (CD300e molecule)
- CD300LB (CD300 molecule like family member b)
- CDR1 (cerebellar degeneration related 1)
- CELF1 (CUGBP Elav-like family member 1)
- CLEC12A (C-type lectin domain family 12 member A)
- CNTRL (centriolin)
- DMXL2 (Dmx like 2)
- DOCK2 (dedicator of cytokinesis 2)
- DOCK5 (dedicator of cytokinesis 5)
- EBLN2 (endogenous Bornavirus like nucleoprotein 2)
- ETDC (embryonic testis differentiation homolog C)
- EVI2B (ecotropic viral integration site 2B)
- GAB3 (GRB2 associated binding protein 3)
- GAPT (GRB2 binding adaptor protein, transmembrane)
- GCNT7 (glucosaminyl (N-acetyl) transferase family member 7)
- GPR52 (G protein-coupled receptor 52)
- HELB (DNA helicase B)
- HELZ (helicase with zinc finger)
- HMBOX1 (homeobox containing 1)
- IL17RA (interleukin 17 receptor A)
- INO80D (INO80 complex subunit D)
- IRAK3 (interleukin 1 receptor associated kinase 3)
- KANSL1 (KAT8 regulatory NSL complex subunit 1)
- KMT2A (lysine methyltransferase 2A)
- KMT2C (lysine methyltransferase 2C)
- KMT2D (lysine methyltransferase 2D)
- LCOR (ligand dependent nuclear receptor corepressor)
- LILRA1 (leukocyte immunoglobulin like receptor A1)
- LRRC37A (leucine rich repeat containing 37A)
- LRRC37A2 (leucine rich repeat containing 37 member A2)
- MEFV (MEFV innate immunity regulator, pyrin)
- MIS18BP1 (MIS18 binding protein 1)
- MNDA (myeloid cell nuclear differentiation antigen)
- MYO1F (myosin IF)
- NAIP (NLR family apoptosis inhibitory protein)
- NCKAP1L (NCK associated protein 1 like)
- NKTR (natural killer cell triggering receptor)
- NLRP3 (NLR family pyrin domain containing 3)
- NPIPB5 (nuclear pore complex interacting protein family member B5)
- NPIPB8 (nuclear pore complex interacting protein family member B8)
- NPIPB9 (nuclear pore complex interacting protein family member B9)
- NUTM2G (NUT family member 2G)
- OCLM
- OR52B6 (olfactory receptor family 52 subfamily B member 6)
- PEAK3 (PEAK family member 3)
- PIAS1 (protein inhibitor of activated STAT 1)
- POU5F2 (POU domain class 5, transcription factor 2)
- PRSS48 (serine protease 48)
- RASGRP4 (RAS guanyl releasing protein 4)
- RC3H1 (ring finger and CCCH-type domains 1)
- REL (REL proto-oncogene, NF-kB subunit)
- RGS18 (regulator of G protein signaling 18)
- RPA4 (replication protein A4)
- RSKR (ribosomal protein S6 kinase related)
- SHPRH (SNF2 histone linker PHD RING helicase)
- SIRPB2 (signal regulatory protein beta 2)
- SIRPD (signal regulatory protein delta)
- SPATA31G1 (SPATA31 subfamily G member 1)
- SPDYE1 (speedy/RINGO cell cycle regulator family member E1)
- SPDYE16 (speedy/RINGO cell cycle regulator family member E16)
- SPDYE2 (speedy/RINGO cell cycle regulator family member E2)
- SPDYE21 (speedy/RINGO cell cycle regulator family member E21)
- SPDYE2B (speedy/RINGO cell cycle regulator family member E2B)
- SPDYE5 (speedy/RINGO cell cycle regulator family member E5)
- SPDYE6 (speedy/RINGO cell cycle regulator family member E6)
- SPIN2A (spindlin family member 2A)
- TAS2R41 (taste 2 receptor member 41)
- TAS2R60 (taste 2 receptor member 60)
- TET2 (tet methylcytosine dioxygenase 2)
- TMEM71 (transmembrane protein 71)
- TMPPE (transmembrane protein with metallophosphoesterase domain)
- TNRC6B (trinucleotide repeat containing adaptor 6B)
- TSSK4 (testis specific serine kinase 4)
- USF3 (upstream transcription factor family member 3)
- USP15 (ubiquitin specific peptidase 15)
- WDFY2 (WD repeat and FYVE domain containing 2)
- ZNF169 (zinc finger protein 169)
- ZNF808 (zinc finger protein 808)
- ZNF852 (zinc finger protein 852)
